# TG(20:2n6/16:0/22:2(13Z,16Z))

Organism: Homo sapiens
Source: Harmonizome dataset HMDB Metabolites of Enzymes
Set type: metabolite
Association: protein-metabolite associations by manual literature curation
Measurement: association by literature curation

Genes (34):
APOA1, APOA4, APOA5, APOB, APOC3, APOE, CD36, CEL, CES1, CETP, CPT1A, CPT1B, CPT2, DGAT1, DGAT2, LIPA, LIPC, LIPE, LIPF, LIPG, LPL, MGLL, MOGAT1, MOGAT2, MOGAT3,
MTTP, P4HB, PLB1, PNLIP, PNLIPRP1, PNLIPRP2, PNPLA3, PNPLA4, SLC27A1

Link: http://www.hmdb.ca/metabolites/HMDB53293
